# positive regulation of atpase activity

Organism: Homo sapiens
Source: Harmonizome dataset GO Biological Process Annotations 2015
Set type: biological process

Any process that activates or increases the rate of ATP hydrolysis by an ATPase. (Gene Ontology, GO_0032781)

Genes (30):
ABCA7, AHSA1, AHSA2P, ALDOB, ATP1B1, ATP1B2, ATP1B3, CHTOP, DNAJB1, DNAJB6, DNAJC1, DNAJC10, DNAJC24, FGF10, GABARAPL2, MYBPC3, MYL3, MYL4, PFN1, PFN2, PLSCR1, RAB3A, RGN, RYR2, SETMAR,
TNNT2, TOR1AIP1, TOR1AIP2, TPM1, UHRF1

Link: http://amigo.geneontology.org/amigo/term/GO:0032781
